Organism: Gallus gallus
Source: Gene Ontology annotations
Aspect: biological process
Evidence codes: IEA electronic annotation

Genes annotated directly (3):
- SLC28A3 (solute carrier family 28 member 3): involved in, IEA
- SLC29A1 (solute carrier family 29 member 1): involved in, IEA
- SLC29A3 (solute carrier family 29 member 3): involved in, IEA

Further genes annotated to more specific terms (1):
- SLC43A3 (solute carrier family 43 member 3)

GO term: purine nucleobase transmembrane transport
The process in which a purine nucleobase is transported across a membrane.
Identifier: GO:1904823
Parent terms: is a purine nucleobase transport; is a purine-containing compound transmembrane transport
Child terms with annotated genes: guanine transmembrane transport (3)
